SKMEL5-skin
Homo sapiens, Enrichr library Achilles fitness

Set type: genes whose shRNA knockdown changes the fitness of a cancer cell line more than in other lines
Resource: http://www.broadinstitute.org/achilles

Fitness increased (113):
SCAP, RING1, SNHG29, RAB43, RNASEH2A, APOBEC3F, RXRB, ADAR, NOXA1, PSMA7, EIF2B4, MNT, GBA2, CELA2B, ZC3H13, ZNF573, GAP43, SLC29A3, PSMD12, EFTUD2, EXOSC2, MXD3, PCDHGB3, PSMB3, CLDN18,
TGFB1, UBQLN4, NRTN, SAP30L, NEDD8, RP1, RUVBL1, LMNA, ADD1, HOXA13, ONECUT2, COPZ1, RABEP1, HMOX2, CCT6A, ZNF211, PARP10, ICAM4, TSPO, RNF149, GNG7, ZNF791, SOX14, SPR, CWC22,
AOC3, ZFP28, SNRPG, P2RX7, EEF2, DDX51, LOC647208, SF3A1, LSM3, PTPN11, DARS1, SF3B4, GPR31, SLC10A3, NR2F6, PMPCB, CIB3, KLK15, KCNG4, EPRS1, SCN1A, HLA-DRB5, U2AF1L4, NCBP2, HNRNPH2,
TPST2, PTGER1, PDE7A, CRNN, CANX, SRRT, LOC390705, POLR1B, TAS2R50, ACTL6A, NUP93, CD300C, ATP1A1, RPL36A-HNRNPH2, SNRPC, PFAS, SLC34A2, HRK, PSMC4, PSMC3, U2AF2, PITRM1, SOD3, PPM1M, MED14,
SGCB, NUP58, NKX2-5, ERH, PPP2R3B, TUSC2, PEBP4, FZD8, TXNDC8, EIF3I, CFD, SRSF3, CD8B

Fitness decreased (115):
ADCY3, ADGRE5, AGAP3, ANKRD49, ANXA4, AP1S2, AP3D1, ARHGAP15, ARNT, ATCAY, ATP10A, AZIN1, BRAF, BRWD1, BST1, C1QTNF5, CCR8, CDH5, CETN3, CLXN, CRACR2A, CTPS2, CYP2R1, DMRT3, DNM1P46,
EOMES, FCRLA, FRAT1, GALNT18, GLYR1, GPR155, GPR174, H1-9P, HLA-A, HLA-B, HLA-G, HLA-H, HLA-J, HNRNPH3, IFNA2, IGFBP6, IMPG2, INPP5F, INTS12, JOSD1, KRT4, LPAR4, MARCO, MED30, MFRP,
MOCS2, MRGPRF, MUC7, MXD4, NAPEPLD, NDUFS1, NES, NHLH2, NUDT9, OR1G1, OR51V1, PAPPA, PAWR, PGM5, PLA2R1, PLPP1, PLXNB1, POC1A, PPM1D, PPP4R1, PPTC7, PRDM10, PRDM4, PRKCE, PSME1,
RAB15, RAC3, RBMS1, RGL4, RHOA, RIMS3, RNF17, SENP5, SGPL1, SHLD2, SHLD2P1, SHLD2P3, SLC12A3, SLC17A7, SLC18B1, SLC4A8, SLITRK4, SLX1A-SULT1A3, SLX1B-SULT1A4, SOX10, SRPRB, ST3GAL1, STARD8, STX19, STX6,
SULT1A3, SULT1A4, TAS2R5, UBE3A, USP10, VAMP7, VTA1, WDR83, ZFP36L1, ZNF124, ZNF20, ZNF236, ZNF382, ZNF595, ZNF625-ZNF20
